Organism: Homo sapiens
Source: Harmonizome dataset Roadmap Epigenomics Histone Modification Site Profiles
Set type: histone modification site profile
Association: gene-histone modification site profile associations by modification of histone near gene in cell or tissue
Measurement: histone DNA-binding by ChIP-seq

Genes (263):
ABCD3, ACBD3, ACOX1, ACSL4, ACTA1, AKR7A3, ALG2, ARAF, ARHGEF6, ARL6IP6, ARSD, ATAD2B, ATXN2L, AZIN1, BAG4, BCLAF1, BCRP2, BHLHE40, BIN3, BMP8A, BPIFA1, BTBD8, BTN2A1, BTNL8, BUD31,
C22orf31, C6orf141, CABIN1, CALM2, CASC15, CASP9, CBX3, CCNI, CDC27, CDKL5, CENPQ, CHADL, CHCHD4, CITED2, CLTC, CNBP, COL4A5, COL4A6, COQ10B, COX5B, CSNK1A1, CST13P, CYB5D2, CYB5R5, DDHD2,
DDX27, DDX5, DDX6, DHX29, DLEU2, DPP3, DYNLT2, EDA, EFHC2, EIF2S3, EIF4G2, EIF5, ELOB, EOLA1, EPC1, ERCC6L, ERMARD, ERP44, ETF1, FAAH2, FCGR3A, FGD1, FLRT3, FMC1, FOS,
FOXJ2, GATA1, GBP1P1, GGNBP2, GLUD2, GMPR2, GNG12, GOLGA4, GPHRA, GPKOW, GPM6B, GPR88, GSC2, GUSBP2, GYG2, H2BP1, H3-3A, H3P6, H4C15, HIVEP2, HMGCLL1, HMGN1, HMGXB3, HNRNPA2B1, HNRNPH3,
HNRNPU, HSPA13, INGX, INVS, IRF2BP2, ITGB1, ITM2A, JADE3, KBTBD2, KCTD10, KDM6A, KHDC1, KLF6, KPLCE, KRCC1, KRTAP10-10, KRTAP10-2, KRTAP25-1, KRTAP8-1, LAMA5, LINC00112, LINC00115, LINC00240, LINC00685, LOC100289511,
LOC100506207, LOC100630918, LOC646471, LSM1, MAF1, MAGED1, MAGEE1, MAGEH1, MAP3K15, MARCHF7, MAT2A, MBD1, MICAL3, MID1, MIR103A2, MIR103B2, MIR1249, MIR3680-1, MIR3978, MIR802, MRFAP1, MRPL37, MRPL9, MS4A3, MTMR8,
MTREX, NEDD8, NEDD8-MDP1, NSD3, NUP62CL, OR12D2, OR2B2, OR5B3, OR5M8, P4HA3, PCBP1, PDAP1, PIR-FIGF, PNRC1, POLA1, PPM1J, PPP1R3F, PPP3CC, PPP3R1, PPP4R3A, PRPF40A, PRPF6, PRR5-ARHGAP8, PSMB1, PTCH2,
RABL2B, RBM12B, RFX3, RHBDL2, RHOB, RNF123, RNF187, RNF19A, ROCK1P1, RPP40, RPS4Y1, RUSC1-AS1, S100A3, SAFB, SAFB2, SCGB1D4, SEC61B, SGMS1, SHARPIN, SHROOM2, SKINT1L, SLC12A5, SLC1A2, SLC35B3, SLC7A3,
SMIM10L2A, SNORA69, SNORD86, SNX16, SOD2, SPAG17, SPATA25, SPON1, SRPK1, SRSF5, ST3GAL1, SUCO, SYNDIG1, TAB1, TBCK, TCAP, TCEAL7, TEKT4P2, TEN1, TEN1-CDK3, THOC3, TIGD6, TIMP1, TIPARP-AS1, TMEM35A,
TMEM43, TMSB15B, TNFRSF1A, TNPO1, TOR1AIP1, TP53, TPM2, TRIM8, TRPC6, TSPEAR-AS2, TTC32, UBE2J1, UBE3B, UBL5, UNC5A, VPREB1, VTI1B, VWCE, WASL, WFDC13, WFDC9, WWC3, YBX1, ZBED5, ZCCHC18,
ZDHHC15, ZDHHC24, ZFAND5, ZFP69B, ZFPM2, ZHX2, ZIC3, ZMYM5, ZNF140, ZNF204P, ZNF26, ZNF274, ZNF470

Set: H3K9ac_Skeletal Muscle
